um2
Caenorhabditis elegans, Alliance of Genome Resources curated wild-type expression

Set two type of uterine muscle.

Identifier: WBbt:0006916
Parent terms: is a uterine muscle
Child terms with annotated genes: M.vrpaappp (1); M.vrpaaaaa (1); M.vlpaappp (1); M.vlpaaaaa (1)

Genes expressed here (1):
- hlh-8 (Twist-related protein): (L3 larva Ce, in situ reporter) PMID:22901814

Further genes annotated to more specific terms (1):
unc-53
